Factor: RFX7 (regulatory factor X7)
Species: Homo sapiens
Database: ChIP-Atlas target genes
Method: ChIP-seq peaks within 1 kb of the transcription start site, averaged over public experiments; at most 1,000 genes are listed

Genes ranked by mean peak score (56):
- WDR74 (WD repeat domain 74)
- DNAJB4 (DnaJ heat shock protein family (Hsp40) member B4)
- SIRT4 (sirtuin 4)
- OPLAH (5-oxoprolinase, ATP-hydrolysing)
- C12orf57 (chromosome 12 open reading frame 57)
- MTRNR2L2 (MT-RNR2 like 2 (pseudogene))
- H1-2 (H1.2 linker histone, cluster member)
- ADARB1 (adenosine deaminase RNA specific B1)
- USP17L5 (ubiquitin specific peptidase 17 like family member 5)
- USP17L30 (ubiquitin specific peptidase 17 like family member 30)
- USP17L29 (ubiquitin specific peptidase 17 like family member 29)
- USP17L28 (ubiquitin specific peptidase 17 like family member 28)
- USP17L27 (ubiquitin specific peptidase 17 like family member 27)
- USP17L26 (ubiquitin specific peptidase 17 like family member 26)
- USP17L25 (ubiquitin specific peptidase 17 like family member 25)
- USP17L24 (ubiquitin specific peptidase 17 like family member 24)
- H2BC5 (H2B clustered histone 5)
- H1-4 (H1.4 linker histone, cluster member)
- POLDIP3 (DNA polymerase delta interacting protein 3)
- NUP214 (nucleoporin 214)
- DDAH2 (DDAH family member 2, ADMA-independent)
- HEXIM1 (HEXIM P-TEFb complex subunit 1)
- H2BC11 (H2B clustered histone 11)
- H2AC11 (H2A clustered histone 11)
- H4C8 (H4 clustered histone 8)
- TTI2 (TELO2 interacting protein 2)
- SEC24C (SEC24 homolog C, COPII component)
- MSH4 (mutS homolog 4)
- H2BC4 (H2B clustered histone 4)
- H2AC6 (H2A clustered histone 6)
- ZC3H10 (zinc finger CCCH-type containing 10)
- LZTR1 (leucine zipper like post translational regulator 1)
- GAGE2C (G antigen 2C)
- GAGE2B (G antigen 2B)
- GAGE2A (G antigen 2A)
- H3C13 (H3 clustered histone 13)
- H2BC18 (H2B clustered histone 18)
- PPP6R3 (protein phosphatase 6 regulatory subunit 3)
- H4C3 (H4 clustered histone 3)
- TFPT (TCF3 fusion partner)
- PRPF31 (pre-mRNA processing factor 31)
- H4C11 (H4 clustered histone 11)
- RGPD2 (RANBP2 like and GRIP domain containing 2)
- RGPD1 (RANBP2 like and GRIP domain containing 1)
- TSLIG1 (tRNA splicing ligase complex subunit 1)
- RBBP4 (RB binding protein 4, chromatin remodeling factor)
- H4C2 (H4 clustered histone 2)
- H2AC17 (H2A clustered histone 17)
- TSPOAP1 (TSPO associated protein 1)
- TOP3B (DNA topoisomerase III beta)
- SCAMP3 (secretory carrier membrane protein 3)
- SLC35A2 (solute carrier family 35 member A2)
- MYL6 (myosin light chain 6)
- UBB (ubiquitin B)
- WDR1 (WD repeat domain 1)
- ZSCAN22 (zinc finger and SCAN domain containing 22)
